P12.ap
Caenorhabditis elegans, WormBase anatomy annotations

post-embryonic cell of pedigree P12.ap

Identifier: WBbt:0007233
Parent terms: is a post-embryonic cell

Genes expressed here (1):
- egl-5 (Homeobox protein egl-5): WBPaper00003426
